GO term: dimethylallyl diphosphate biosynthetic process
Species: Xenopus laevis
Database: Gene Ontology annotations
Description: The chemical reactions and pathways resulting in the formation of dimethylallyl diphosphate.
Identifier: GO:0050992
Synonyms: dimethylallyl diphosphate anabolism; dimethylallyl diphosphate biosynthesis; dimethylallyl diphosphate formation; dimethylallyl diphosphate synthesis; dimethylallyl pyrophosphate biosynthesis; dimethylallyl pyrophosphate biosynthetic process
Parent terms: is a phospholipid biosynthetic process; is a dimethylallyl diphosphate metabolic process
Aspect: biological process
Evidence codes: IEA electronic annotation

Genes annotated directly (2):
- idi1.S (isopentenyl-diphosphate delta isomerase 1 S homeolog): acts upstream of or within, IEA
- idi1.L (isopentenyl-diphosphate delta isomerase 1 L homeolog): acts upstream of or within, IEA
